microRNA set: SMTN
Species: Homo sapiens
Database: miEAA, miRTarBase mature

microRNAs (34):
hsa-miR-6785-5p, hsa-miR-6825-5p, hsa-miR-6887-5p, hsa-miR-6796-5p, hsa-miR-4491, hsa-miR-4728-5p, hsa-miR-328-5p, hsa-miR-32-3p, hsa-miR-6870-5p, hsa-miR-6795-5p, hsa-miR-4657, hsa-miR-223-5p, hsa-miR-3151-5p, hsa-miR-4472, hsa-miR-6883-5p, hsa-miR-567, hsa-miR-570-3p, hsa-miR-548t-3p, hsa-miR-6804-5p, hsa-miR-548ap-3p, hsa-miR-491-5p, hsa-miR-7109-5p, hsa-miR-4447, hsa-miR-149-3p, hsa-miR-7111-5p,
hsa-miR-299-3p, hsa-miR-6742-5p, hsa-miR-548aa, hsa-miR-5698, hsa-miR-297, hsa-miR-4723-5p, hsa-miR-4520-5p, hsa-miR-374a-3p, hsa-miR-6885-5p
